Human gammaherpesvirus 8 K6 (gene: K6)
Homo sapiens, Enrichr library Virus-Host PPI P-HIPSTer 2020

Set type: human proteins that interact, or are predicted to interact, with a virus or viral protein
Resource: http://phipster.org/

Genes (62):
ARHGEF4, BAG3, CCL1, CCL11, CCL13, CCL14, CCL15, CCL16, CCL17, CCL18, CCL19, CCL2, CCL22, CCL23, CCL24, CCL25, CCL26, CCL27, CCL3, CCL3L1, CCL4, CCL4L1, CCL5, CCL7, CCL8,
CD4, CD8A, CDK2, CX3CL1, CXCL12, CXCL13, CXCL3, CXCL5, CXCL6, CXCL8, CXCL9, ESR1, FGR, FN1, FYN, GRB2, GSK3B, HCK, IGSF8, ITGA4, KIR3DS1, LILRB1, LILRB2, MSN, PF4V1,
PFAS, SCN2B, SRC, STAT1, STAT3, TARS1, TERF1, TERF2, VARS1, VCAM1, VSTM2B, XCL2
